Organism: Homo sapiens
Source: ChEA3 tissue library, hematopoietic
Content: genes co-expressed with the factor in samples of this tissue

Co-expressed genes (300):
MKRN6P F11 RP11-358N4.5 RP11-529A4.9 RP11-47G4.1 RP1-85D24.4 RP11-646E18.3 CTA-85E5.7 RHBDL2 CTD-3020H12.3 RP11-529P9.1 PGBD4P2 RP11-983C2.1 OR4D6 UBTFL2 HPRT1P3 RP11-424I3.1 OR7E97P RP11-164A6.1 IL25 IFNL4P1 RP3-407E4.3 PHB2P1 TRAV11 RP11-69H7.4
AC005176.3 AL050303.11 IFNL3 SNURFL SLCO1B1 CKBP1 OR4A9P PPP1R26P2 KDELR3 FMO2 CTD-2144E22.11 AC016908.1 CLEC4GP1 SSU72L2 SNX33P1 POU4F3 FAM166AP6 OR4Q3 ZBTB46 MTND1P30 RP11-339A11.1 OR7E22P OR11H5P MTATP6P17 RP11-91K8.4
OOEP RP5-1136G13.1 RIMS1 CASP8 RP11-510P12.1 BNIP3P4 RP11-530I17.2 RP11-640M9.4 AC112229.6 RP11-692E14.1 RP1-69B13.2 SLC22A2 MAS1LP2 OR6Y1 RCC2P8 RP11-50I19.1 RP11-46D6.4 BMP6P1 OR11H6 SPANXN5 RP11-109E12.4 H3P26 ACTN4P2 ZNF26 KRT18P11
FOXD4L4 VN1R3 MTCO1P54 RP11-768G3.1 GTF2H2B INHBC WFDC5 POU5F2 PEX11A CDC14C AC130709.1 GSTA5 AKAP4 IGFL3 TRIM49D2 INTS6P1 MOG RP11-68E19.1 USP12PX KRT32 RP11-713P14.1 IGBP1P4 C1DP3 CTB-52I2.4 GRID2IP
RAD9B RGS8 AC002519.6 RP11-478B9.3 FXYD6P2 CETN1 RP11-534P19.1 CTBP2P7 RP11-578F21.3 RP4-725K1.1 AC006326.3 CTF2P COMMD4 NIFKP1 EIF3EP2 LARGE1 IFNL2 TRIM60 POLE2 AC010980.2 AL360294.1 CH507-210P18.3 SYNPR NEO1 IHH
CCDC122 MTND6P16 GTF2IP7 GSTA2 SDHCP4 AC008265.2 CTD-2619J13.1 GTSE1 OR11I1P GTF2A1L RP11-471B18.1 PATE4 SLC39A3 PRDM5 KLHDC4 ADGRE1 H6PD RP11-440D17.2 TIAM1 KNG1 IMMTP1 SLC2A3P4 RP11-1223D19.5 DRD5P1 SPRED3
CCDC159 RP11-707G14.8 TOPORSLP VN2R17P TIMM8AP1 RP11-166N6.3 MTND2P12 CA15P1 RP11-730A19.5 CTD-2114J12.1 HMGN1P17 MAEL TEX38 RP11-529J17.1 OR7E24 XRCC6P1 AC133644.3 TIGD1 DHRS7 CCL20 MFSD6L ERICH5 GPR137C RP11-529I21.2 GPR37L1
CP AC000095.9 DUX4L9 TRIM49 LSM3P5 RP11-597A11.4 CFAP70 FAM114A1 BRIP1 RP11-1079K10.1 KLF2P1 KCNG3 PABPC1P7 CNN1 ANKRD52 DSG1 C20orf204 VDAC1P4 TSPAN18 CACTIN PPP1R13L C6 LHX9 WHAMMP2 BRCA2
AC007383.6 UBQLN4P1 ZNF99 WDR7 ZNF37BP RP11-81M19.1 ABCC10 FCRL5 OR7A11P RP11-203M5.6 RNF31 S1PR2 RP11-529A4.10 IFNL4 OR52J1P CSTPP1 MLNR GAK RP11-12A20.7 MCRIP1 CLN6 SLC36A3 AP002962.1 PMS1 GAPDHP51
EEF1A1P33 COPS7B AKAIN1 TRGV2 CCNQ RP11-367H5.8 REEP2 CD177P1 GPR88 GLT8D2 BCORL1 COMMD10 IZUMO2 RP4-700A9.1 RP11-5G18.2 GP6 TMCC3 SRCIN1 SMG1P3 MICU2 EHMT1 GTPBP10 RASEF DRD5P2 RNF10
RP5-1106E3.1 PSG3 FADS2B PEX26 SLC30A4 RAB35 RCC2P6 RP11-169L17.3 KIF21B TMEM236 ZNF687 IL17RC DENND6B LRRTM4 RAB25 GUCY2C PDCD6IPP2 PDZRN3 TM2D2 SRARP PSMD12P1 OSTCP1 ACADL HSD11B1L TWF1
ZNF426 TBC1D10B RP11-804M7.1 TMEM54 SAMD1 FEM1AP4 GPR33 FBLIM1 TRAPPC12 FAN1 GTF2H3 MYL12AP1 PGBD4 ITGAE FUT2 OR52Y1P NCMAP ZNF480 VPS11 RP11-420K10.1 ACTR3B DISC1 RBFOX1 SLC67A1 FBLL1

Transcription factor: RFX1 (regulatory factor X1)
